MP_INCREASED_INTERLEUKIN_13_LEVEL
Mus musculus, MSigDB 2026.2.Mm, Mammalian Phenotype Ontology

increase in the amount of a cytokine synthesized by T-cells that produces proliferation, immunoglobulin isotype switching, and immunoglobulin production by immature B-cells, and appears to play a role in regulating inflammatory and immune responses

Exact source: MP:0014851

Members (5):
- Irf1 (interferon regulatory factor 1)
- Retnlb (resistin like beta)
- Sting1 (stimulator of interferon response cGAMP interactor 1)
- Nlrp3 (NLR family, pyrin domain containing 3)
- Zfp35 (zinc finger protein 35)
